spinocerebellar ataxia 1
Xenopus laevis, Alliance of Genome Resources disease annotations

An autosomal dominant cerebellar ataxia that is characterized by ataxia, dysarthria, dysphagia, dystonia and peripheral neuropathy that begins in early adulthood, has material basis in the expanded (CAG)n trinucleotide repeat of ataxin-1 gene on chromosome 6p22.

Identifier: DOID:0050954
Synonyms: ATXN1-RELATED CONDITION; cerebelloparenchymal disorder I; CPD1; Menzel type OPCA; olivopontocerebellar atrophy I; olivopontocerebellar atrophy IV
Parent terms: is a autosomal dominant cerebellar ataxia
Evidence codes: IEA electronic annotation

Associated genes (2):
- atxn1.S (ataxin 1 S homeolog): implicated via orthology, IEA based on ATXN1 (Hsa)
- atxn1.L (ataxin 1 L homeolog): implicated via orthology, IEA based on ATXN1 (Hsa)
